Organism: Homo sapiens
Source: Enrichr library PFOCR Pathways 2023
Set type: genes read from a pathway figure of a published paper
Resource: https://pfocr.wikipathways.org/

Genes (15):
TNFRSF11A, FGF23, RELA, LTA, LAT, AHSG, GNAS, LTBR, SERPINE1, GNAQ, PLAU, GNA12, BIRC3, BIRC2, TNF

Set: PMC6497364 F4
Study: PMC6497364
